# malonate catabolic process

Organism: Xenopus laevis
Source: Gene Ontology annotations
Aspect: biological process
Evidence codes: IEA electronic annotation

The chemical reactions and pathways resulting in the breakdown of malonate, the propanedioate ion.

Genes annotated directly (1):
- acsf3.S (acyl-CoA synthetase family member 3 S homeolog): acts upstream of or within, IEA

Identifier: GO:0090410
Parent terms: is a dicarboxylic acid catabolic process
